Organism: Homo sapiens
Source: Harmonizome dataset DGIdb Drug Targets 2026
Set type: drug
Association: protein-drug associations by data aggregation and curation
Measurement: association by data aggregation

Genes (20):
GRIK2, GRIA2, CHRNA4, GABRA4, GABRA6, CHRNA7, GABRA3, GABRA2, GABRA5, GABRA1, GABRG3, GABRQ, GABRG1, GABRE, GABRD, GABRB3, GABRB1, GABRG2, GABRP, GABRB2

Gene list: METHARBITAL
Link: https://dgidb.org/results?searchType=drug&searchTerms=METHARBITAL
